actin filament polymerization (GO:0030041)
Rattus norvegicus, miEAA, GO Annotations indirect mature

microRNAs (1):
- rno-miR-124-3p
